HNRNPA2B1 (Homo sapiens): relations recorded in curated interaction databases

HNRNPA2B1 interacts with AAR2 (BioGRID) [PMID 28515276]; AATF (BioGRID) [PMID 31363146]; ABCF1 (BioGRID) [PMID 22863883]; ABCF2 (BioGRID) [PMID 22863883]; ABRAXAS2 (BioGRID) [PMID 22863883]; ACAA2 (BioGRID) [PMID 26344197]; ACAD11 (BioGRID) [PMID 35271311]; ACE2 (BioGRID) [PMID 36584595]; ACLY (BioGRID) [PMID 35831314]; ACTB (IntAct/BioGRID) [PMID 15047060, 35831314]; ACTN4 (BioGRID) [PMID 35831314]; ADAR (IntAct) [PMID 22810585]; ADRB2 (BioGRID) [PMID 23798571]; ADSL (BioGRID) [PMID 35831314]; AGO2 (BioGRID) [PMID 35831314]; AGR2 (BioGRID) [PMID 30575818]; AHCY (IntAct) [PMID 28877994]; AHSA1 (BioGRID) [PMID 26693507]; AIFM1 (BioGRID) [PMID 35831314]; AIMP2 (BioGRID) [PMID 35546148]; ALDH18A1 (BioGRID) [PMID 35271311]; ANLN (BioGRID) [PMID 31586073]; ANXA1 (IntAct) [PMID 15047060]; ANXA2 (IntAct/BioGRID) [PMID 15047060, 35831314]; ANXA6 (IntAct) [PMID 15047060].
HNRNPA2B1 interacts with AP1B1 (BioGRID) [PMID 35271311]; AP1G1 (BioGRID) [PMID 35271311]; AP1M1 (BioGRID) [PMID 35271311]; AP2A1 (BioGRID) [PMID 35271311]; AP2A2 (BioGRID) [PMID 35271311]; AP2B1 (BioGRID) [PMID 35271311]; AP2M1 (IntAct/BioGRID) [PMID 24189400, 35271311]; AP2S1 (BioGRID) [PMID 35271311]; API5 (BioGRID) [PMID 27684187]; ARID4B (BioGRID) [PMID 32296183]; ARIH2 (BioGRID) [PMID 31253590]; ARL16 (BioGRID) [PMID 35844135]; ARL4D (IntAct/BioGRID) [PMID 30021884, 35844135]; ARRB2 (BioGRID) [PMID 17620599]; ASB2 (BioGRID) [PMID 24337577]; ATF1 (BioGRID) [PMID 29884807, 35271311]; ATG13 (BioGRID) [PMID 35271311]; ATG16L1 (IntAct/BioGRID) [PMID 20562859, 30196744]; ATP1B1 (BioGRID) [PMID 26344197]; ATP2A3 (IntAct/BioGRID) [PMID 30021884]; ATP5F1A (IntAct) [PMID 15047060]; ATP5F1B (BioGRID) [PMID 22939629]; ATXN2 (BioGRID) [PMID 35831314]; ATXN2L (BioGRID) [PMID 35831314]; ATXN3 (BioGRID) [PMID 30455355].
HNRNPA2B1 interacts with AURKA (BioGRID) [PMID 23443559]; AURKB (BioGRID) [PMID 31586073]; AXIN1 (IntAct/BioGRID) [PMID 30021884]; BABAM2 (BioGRID) [PMID 22863883]; BAG1 (BioGRID) [PMID 34428256]; BAG2 (BioGRID) [PMID 35271311]; BAP1 (BioGRID) [PMID 35446349]; BGLT3 (BioGRID) [PMID 32347575]; BIRC3 (BioGRID) [PMID 30948266]; BMI1 (IntAct) [PMID 34316702]; BMP2K (BioGRID) [PMID 35271311]; BRCA1 (IntAct/BioGRID) [PMID 18391021, 26831064, 29656893]; BRD4 (BioGRID) [PMID 31239290]; BRD7 (BioGRID) [PMID 30940648]; BTBD6 (BioGRID) [PMID 35271311]; BTF3 (BioGRID) [PMID 33644029]; BTRC (BioGRID) [PMID 36199071]; C1QBP (IntAct) [PMID 26184334]; C8orf82 (BioGRID) [PMID 32877691]; CAND1 (IntAct/BioGRID) [PMID 21145461]; CAPZB (BioGRID) [PMID 35271311]; CAST (BioGRID) [PMID 35831314]; CCL21 (IntAct/BioGRID) [PMID 30021884]; CCNF (BioGRID) [PMID 36114006]; CCT4 (BioGRID) [PMID 35831314].
HNRNPA2B1 interacts with CD274 (BioGRID) [PMID 32941674]; CD2AP (BioGRID) [PMID 35271311]; CD4 (IntAct/BioGRID) [PMID 15047060]; CD81 (BioGRID) [PMID 23463506]; CDC37 (BioGRID) [PMID 16611982]; CDC5L (IntAct/BioGRID) [PMID 20467437]; CDK9 (BioGRID) [PMID 17643375, 26209609]; CDKN1A (BioGRID) [PMID 23443559]; CDKN2A (IntAct/BioGRID) [PMID 17955473]; CELF1 (BioGRID) [PMID 29395067]; CEP57 (BioGRID) [PMID 23443559]; CFTR (IntAct) [PMID 29924966, 31324722, 36012204]; CHD3 (BioGRID) [PMID 28977666]; CHD4 (BioGRID) [PMID 28977666]; CHMP1A (BioGRID) [PMID 35271311]; CHMP4B (BioGRID) [PMID 31586073]; CHMP5 (BioGRID) [PMID 35271311]; CIT (BioGRID) [PMID 31586073]; CKB (BioGRID) [PMID 24981860]; CLDN17 (IntAct/BioGRID) [PMID 30021884]; CLINT1 (BioGRID) [PMID 35271311]; CLTA (BioGRID) [PMID 35271311]; CLTB (BioGRID) [PMID 35271311]; CLTC (BioGRID) [PMID 35271311]; CMTR1 (BioGRID) [PMID 30320910].
HNRNPA2B1 interacts with COPB2 (BioGRID) [PMID 35271311]; COPS5 (IntAct/BioGRID) [PMID 21145461]; COPS6 (IntAct/BioGRID) [PMID 21145461]; CPSF6 (DIP/BioGRID) [PMID 24667498, 35271311]; CPSF7 (BioGRID) [PMID 35271311]; CRB1 (IntAct) [PMID 26184334]; CRBN (BioGRID) [PMID 26990986]; CRNKL1 (BioGRID) [PMID 35831314]; CSDE1 (BioGRID) [PMID 35271311]; CSF2 (BioGRID) [PMID 12565831]; CSNK2A1 (IntAct/BioGRID/HPRD) [PMID 10381337, 22113938]; CSNK2B (BioGRID) [PMID 10381337]; CTBP1 (IntAct) [PMID 31041561]; CTNNB1 (BioGRID) [PMID 16230076, 27684187]; CTNNBL1 (BioGRID) [PMID 35831314]; CTSA (BioGRID) [PMID 35831314]; CTTN (IntAct) [PMID 28877994]; CUL1 (IntAct/BioGRID) [PMID 21145461]; CUL2 (IntAct/BioGRID) [PMID 21145461]; CUL3 (IntAct/BioGRID) [PMID 21145461, 35563538]; CUL4A (IntAct/BioGRID) [PMID 21145461, 32235678]; CUL4B (IntAct/BioGRID) [PMID 21145461]; CUL5 (IntAct/BioGRID) [PMID 21145461]; CUL7 (BioGRID) [PMID 24711643]; CUL9 (BioGRID) [PMID 35505093].
HNRNPA2B1 interacts with CWC15 (BioGRID) [PMID 35831314]; DAZL (BioGRID) [PMID 29395067]; DCAF4L2 (BioGRID) [PMID 27158335]; DCP1A (BioGRID) [PMID 35271311]; DCP1B (BioGRID) [PMID 35271311]; DCP2 (BioGRID) [PMID 35271311]; DCPS (BioGRID) [PMID 29478914]; DCUN1D1 (IntAct/BioGRID) [PMID 21145461]; DDRGK1 (BioGRID) [PMID 32807901]; DDX1 (BioGRID) [PMID 22863883]; DDX17 (HPRD) [PMID 15848144]; DDX21 (BioGRID) [PMID 35271311]; DDX23 (HPRD) [PMID 15848144]; DDX24 (BioGRID) [PMID 35864588]; DDX39B (BioGRID) [PMID 35831314]; DDX3X (IntAct) [PMID 15047060]; DDX41 (IntAct) [PMID 25920683]; DDX5 (IntAct/BioGRID/HPRD) [PMID 15047060, 15848144, 35271311]; DDX6 (IntAct) [PMID 26184334]; DENR (BioGRID) [PMID 22863883]; DHRS2 (IntAct) [PMID 15047060]; DHX9 (IntAct/BioGRID/HPRD) [PMID 15848144, 18519039, 35271311, 35831314]; DICER1 (IntAct) [PMID 21858095]; DIMT1 (BioGRID) [PMID 22863883]; DLD (BioGRID) [PMID 35831314].
HNRNPA2B1 interacts with DNAJC8 (BioGRID) [PMID 33957083]; DOT1L (BioGRID) [PMID 35850772]; DPP4 (BioGRID) [PMID 34709727]; DPY30 (BioGRID) [PMID 35271311]; DSP (BioGRID) [PMID 35831314]; DUSP14 (BioGRID) [PMID 28675297]; DYNC1LI2 (BioGRID) [PMID 22863883]; ECT2 (BioGRID) [PMID 31586073]; EDC3 (BioGRID) [PMID 35271311]; EDC4 (BioGRID) [PMID 35271311]; EED (BioGRID) [PMID 24457600]; EEF1B2 (IntAct) [PMID 15047060]; EEF1E1 (BioGRID) [PMID 22863883]; EEF2 (BioGRID) [PMID 35831314]; EFTUD2 (BioGRID/HPRD) [PMID 15848144, 28515276]; EGFR (BioGRID) [PMID 26320552]; EIF2B2 (BioGRID) [PMID 22863883]; EIF3B (IntAct) [PMID 15047060]; EIF3C (IntAct) [PMID 15047060]; EIF3D (IntAct) [PMID 15047060]; EIF3E (IntAct) [PMID 15047060]; EIF3I (IntAct) [PMID 15047060]; EIF3K (IntAct) [PMID 15047060]; EIF3M (IntAct) [PMID 15047060]; EIF4A2 (IntAct) [PMID 15047060].
HNRNPA2B1 interacts with EIF4B (BioGRID) [PMID 35831314]; EIF4EBP2 (BioGRID) [PMID 26344197]; ELAVL1 (BioGRID/HPRD) [PMID 15848144, 26344197, 29395067, 35271311, 35831314]; ELAVL3 (BioGRID) [PMID 35271311]; EMC2 (IntAct/BioGRID) [PMID 26496610]; ENO1 (IntAct) [PMID 15047060]; ENY2 (BioGRID) [PMID 32296183]; EP300 (BioGRID) [PMID 26774881]; EPC2 (BioGRID) [PMID 35271311]; EPRS1 (BioGRID) [PMID 35831314]; EPS15 (BioGRID) [PMID 35271311]; EPS8L2 (BioGRID) [PMID 35831314]; ERBB3 (IntAct/BioGRID) [PMID 24189400]; ERG (BioGRID) [PMID 21575865, 24591637]; ERO1A (BioGRID) [PMID 35831314]; ESR1 (IntAct/BioGRID) [PMID 20348541, 21182205]; ESR2 (IntAct/BioGRID) [PMID 21951318]; EWSR1 (BioGRID) [PMID 29884807]; EZH2 (BioGRID) [PMID 36517590]; FAF1 (BioGRID) [PMID 28443643]; FAM120A (BioGRID) [PMID 35271311]; FANCD2 (BioGRID) [PMID 31180492]; FARSB (IntAct) [PMID 15047060]; FBL (HPRD) [PMID 15848144]; FBP1 (BioGRID) [PMID 32041737].
HNRNPA2B1 interacts with FBXO6 (BioGRID) [PMID 22268729]; FBXW11 (BioGRID) [PMID 25515538, 25900982]; FBXW7 (BioGRID) [PMID 33658012]; FGF11 (BioGRID) [PMID 28027390]; FGR (IntAct/BioGRID) [PMID 31980649]; FKBP3 (BioGRID) [PMID 22863883]; FLG2 (IntAct) [PMID 26184334]; FN1 (BioGRID) [PMID 19738201]; FOLR1 (BioGRID) [PMID 34185411]; FOXO1 (BioGRID) [PMID 36964488]; FUBP1 (BioGRID) [PMID 31553912]; FUBP3 (BioGRID) [PMID 29395067]; FUS (IntAct/BioGRID) [PMID 27460707, 29884807, 35271311]; FZR1 (BioGRID) [PMID 33306668]; GABARAP (IntAct) [PMID 20562859]; GABARAPL1 (IntAct) [PMID 20562859]; GABARAPL2 (IntAct) [PMID 20562859]; GAK (BioGRID) [PMID 35271311]; GAPDH (IntAct/BioGRID) [PMID 15047060, 35831314]; GART (BioGRID) [PMID 35831314]; GATA4 (BioGRID) [PMID 35182466]; GDI2 (BioGRID) [PMID 35831314]; GGCT (BioGRID) [PMID 35831314]; GLDC (BioGRID) [PMID 34244482]; GNAI2 (IntAct) [PMID 15047060].
HNRNPA2B1 interacts with GRB2 (IntAct/BioGRID) [PMID 12577067, 24189400]; GRSF1 (BioGRID) [PMID 29395067, 32877691]; GSK3B (BioGRID) [PMID 30711629]; H1-10 (HPRD) [PMID 15848144]; H1-2 (HPRD) [PMID 15848144]; H2AC4 (BioGRID) [PMID 22863883, 27248496]; H2AC8 (BioGRID) [PMID 22863883, 27248496]; H2AX (IntAct/BioGRID) [PMID 20000738]; H2BC10 (IntAct) [PMID 15047060]; H2BC4 (IntAct) [PMID 15047060]; H2BC6 (IntAct) [PMID 15047060]; H2BC7 (IntAct) [PMID 15047060]; H2BC8 (IntAct) [PMID 15047060]; H3-4 (BioGRID) [PMID 20850016]; H4C1 (BioGRID) [PMID 27248496, 30804502]; H4C11 (BioGRID) [PMID 27248496, 30804502]; H4C12 (BioGRID) [PMID 27248496, 30804502]; H4C13 (BioGRID) [PMID 27248496, 30804502]; H4C14 (BioGRID) [PMID 27248496, 30804502]; H4C15 (BioGRID) [PMID 27248496, 30804502]; H4C16 (BioGRID) [PMID 27248496, 30804502]; H4C2 (BioGRID) [PMID 27248496, 30804502]; H4C3 (BioGRID) [PMID 27248496, 30804502]; H4C4 (BioGRID) [PMID 27248496, 30804502]; H4C5 (BioGRID) [PMID 27248496, 30804502].
HNRNPA2B1 interacts with H4C6 (BioGRID) [PMID 27248496, 30804502]; H4C8 (BioGRID) [PMID 27248496, 30804502]; H4C9 (BioGRID) [PMID 27248496, 30804502]; HAUS1 (BioGRID) [PMID 23443559]; HDAC5 (BioGRID) [PMID 21081666]; HDAC6 (BioGRID) [PMID 35676659]; HDGF (IntAct/BioGRID) [PMID 21907836]; HEXIM1 (BioGRID) [PMID 29845934]; HEY1 (BioGRID) [PMID 27129302]; HIP1 (BioGRID) [PMID 35271311]; HIPK3 (BioGRID) [PMID 16000324]; HNRNPA0 (IntAct/BioGRID) [PMID 30021884, 35271311]; HNRNPA1 (IntAct/BioGRID/HPRD) [PMID 15047060, 15848144, 17643375, 22863883, 22939629, 24981860 and 8 more]; HNRNPA1L2 (IntAct/BioGRID) [PMID 30021884]; HNRNPA3 (IntAct/BioGRID/HPRD) [PMID 15848144, 22939629, 26184334, 30021884, 35271311, 35831314]; HNRNPAB (IntAct/BioGRID) [PMID 22939629, 26344197, 30021884, 35271311, 35831314]; HNRNPC (IntAct/BioGRID/HPRD) [PMID 15848144, 30021884, 35271311, 35831314]; HNRNPD (IntAct/BioGRID) [PMID 15047060, 22939629, 26318153, 26344197, 26496610, 30021884 and 2 more]; HNRNPDL (IntAct/BioGRID) [PMID 22939629, 26344197, 30021884, 35271311, 35831314]; HNRNPF (BioGRID) [PMID 26344197, 35831314]; HNRNPH1 (IntAct/BioGRID) [PMID 15047060, 17643375, 22939629, 26344197, 26760575, 35271311]; HNRNPH2 (IntAct/BioGRID) [PMID 26344197, 26496610]; HNRNPH3 (BioGRID) [PMID 22939629, 26344197, 35271311]; HNRNPK (IntAct/BioGRID/HPRD) [PMID 15848144, 30021884, 35271311]; HNRNPL (IntAct/DIP/BioGRID/HPRD) [PMID 10441480, 15848144, 22939629, 23976881, 28611215, 35271311 and 1 more].
HNRNPA2B1 interacts with HNRNPM (IntAct/BioGRID) [PMID 30021884, 35271311, 35831314]; HNRNPR (BioGRID/HPRD) [PMID 15848144, 35271311, 35831314]; HNRNPU (IntAct/BioGRID/HPRD) [PMID 15848144, 26496610, 35271311, 35831314]; HNRNPUL2 (BioGRID) [PMID 35271311]; HSD17B10 (BioGRID) [PMID 26344197]; HSF1 (BioGRID) [PMID 35831314, 36339263]; HSP90AA1 (IntAct) [PMID 15047060]; HSP90AB1 (IntAct) [PMID 15047060]; HSPA1A (BioGRID) [PMID 32687490, 35271311, 35831314]; HSPA1B (BioGRID) [PMID 32687490, 35271311, 35831314]; HSPA1L (BioGRID) [PMID 35271311]; HSPA5 (IntAct/BioGRID) [PMID 24189400]; HSPA7 (BioGRID) [PMID 32687490, 35271311, 35831314]; HSPA8 (IntAct/BioGRID) [PMID 15047060, 32687490, 35831314]; HSPB1 (IntAct/BioGRID) [PMID 25277244, 35831314]; HSPD1 (IntAct/BioGRID) [PMID 15047060, 22939629, 35831314]; HSPH1 (BioGRID) [PMID 35831314]; HUWE1 (BioGRID) [PMID 25147182]; IARS1 (BioGRID) [PMID 22863883]; ICAM1 (BioGRID) [PMID 23463506]; IFI44L (HPRD) [PMID 15848144]; IFIT2 (IntAct/BioGRID) [PMID 21642987]; IFIT3 (IntAct/BioGRID) [PMID 21642987]; IGF2BP1 (IntAct/BioGRID) [PMID 19029303, 35271311]; IGF2BP2 (BioGRID) [PMID 29395067, 35271311].
HNRNPA2B1 interacts with IGF2BP3 (BioGRID) [PMID 22863883, 29212181, 35031058, 35271311]; IGFBP3 (BioGRID) [PMID 30725116]; IGSF8 (BioGRID) [PMID 23463506]; IKZF1 (BioGRID) [PMID 35583604]; IKZF3 (BioGRID) [PMID 35583604]; IL17B (IntAct/BioGRID) [PMID 30021884]; ILF2 (BioGRID) [PMID 35271311, 35831314]; ILF3 (IntAct/DIP/BioGRID) [PMID 23976881, 29395067, 35271311, 35831314]; INSIG1 (BioGRID) [PMID 32322062]; INSIG2 (BioGRID) [PMID 32322062]; IQCB1 (IntAct/BioGRID) [PMID 21565611]; ISG15 (BioGRID) [PMID 16009940]; IST1 (BioGRID) [PMID 35271311]; ITFG1 (BioGRID) [PMID 25437307]; ITGA4 (BioGRID) [PMID 22623428]; ITPA (BioGRID) [PMID 26344197]; JMJD6 (IntAct/DIP) [PMID 24667498]; JUN (IntAct) [PMID 25609649]; KCTD9 (BioGRID) [PMID 36055981]; KHDRBS2 (BioGRID) [PMID 17643375]; KIF14 (BioGRID) [PMID 31586073]; KIF20A (BioGRID) [PMID 31586073]; KIF23 (BioGRID) [PMID 31586073]; KMT5A (IntAct/BioGRID) [PMID 24981860]; KPNA5 (IntAct) [PMID 25158218].
HNRNPA2B1 interacts with KPNB1 (IntAct) [PMID 15047060]; KRAS (BioGRID) [PMID 27684187]; KRT17 (BioGRID) [PMID 29859926]; L1TD1 (IntAct/BioGRID) [PMID 25702638, 30021884]; LARP7 (BioGRID) [PMID 29845934, 35271311]; LCK (IntAct) [PMID 15047060]; LDHB (BioGRID) [PMID 22863883]; LGALS9 (BioGRID) [PMID 31995728]; LIG4 (BioGRID) [PMID 22990118]; LIN28A (IntAct) [PMID 34816099]; LIN37 (IntAct) [PMID 17531812]; LIN54 (IntAct) [PMID 17531812]; LINC01232 (BioGRID) [PMID 32814086]; LMNA (BioGRID) [PMID 22412018, 25948554]; LRPPRC (IntAct) [PMID 15047060]; LRRK2 (IntAct) [PMID 31046837]; LSM1 (BioGRID) [PMID 35271311]; LSM12 (IntAct) [PMID 26184334]; LSM2 (BioGRID) [PMID 35271311]; LSM7 (BioGRID) [PMID 35271311]; LUC7L2 (DIP) [PMID 24667498]; MAEL (BioGRID) [PMID 24189637]; MALAT1 (BioGRID) [PMID 28973437]; MANF (BioGRID) [PMID 35271311]; MAP1LC3A (IntAct) [PMID 20562859].
HNRNPA2B1 interacts with MAP1LC3B (IntAct) [PMID 20562859]; MAP1LC3C (IntAct) [PMID 20562859]; MAP1S (BioGRID) [PMID 22863883]; MAP4K2 (IntAct/BioGRID) [PMID 21900206]; MAPT (IntAct) [PMID 26269332, 32812023, 35063084]; MARF1 (BioGRID) [PMID 35271311]; MATR3 (IntAct/BioGRID) [PMID 26496610, 29511296, 29884807]; MAU2 (BioGRID) [PMID 31010829]; MAX (IntAct) [PMID 20195357]; MBD4 (BioGRID) [PMID 31476572]; MBNL1 (BioGRID) [PMID 21900255]; MCM2 (BioGRID) [PMID 25963833]; MCM5 (BioGRID) [PMID 25963833]; MCPH1 (BioGRID) [PMID 29150431]; MEPCE (BioGRID) [PMID 17643375, 29845934]; METTL14 (IntAct/BioGRID) [PMID 29507755]; MGMT (BioGRID) [PMID 16226712]; MICALL2 (BioGRID) [PMID 36307841]; MIR1-1 (BioGRID) [PMID 28431233]; MIR1-2 (BioGRID) [PMID 28431233]; MIR106A (BioGRID) [PMID 28431233]; MIR106B (BioGRID) [PMID 28431233]; MIR107 (BioGRID) [PMID 28431233]; MIR10B (BioGRID) [PMID 28431233]; MIR122 (BioGRID) [PMID 28431233].
HNRNPA2B1 interacts with MIR128-1 (BioGRID) [PMID 28431233]; MIR128-2 (BioGRID) [PMID 28431233]; MIR138-1 (BioGRID) [PMID 28431233]; MIR138-2 (BioGRID) [PMID 28431233]; MIR140 (BioGRID) [PMID 28431233]; MIR141 (BioGRID) [PMID 28431233]; MIR143 (BioGRID) [PMID 28431233]; MIR145 (BioGRID) [PMID 28431233]; MIR155 (BioGRID) [PMID 28431233]; MIR15A (BioGRID) [PMID 28431233]; MIR15B (BioGRID) [PMID 28431233]; MIR16-1 (BioGRID) [PMID 28431233]; MIR16-2 (BioGRID) [PMID 28431233]; MIR17 (BioGRID) [PMID 28431233]; MIR18A (BioGRID) [PMID 28431233]; MIR18B (BioGRID) [PMID 28431233]; MIR199A1 (BioGRID) [PMID 28431233]; MIR199A2 (BioGRID) [PMID 28431233]; MIR19A (BioGRID) [PMID 28431233]; MIR19B1 (BioGRID) [PMID 28431233]; MIR19B2 (BioGRID) [PMID 28431233]; MIR200A (BioGRID) [PMID 28431233]; MIR200B (BioGRID) [PMID 28431233]; MIR200C (BioGRID) [PMID 28431233]; MIR205 (BioGRID) [PMID 28431233].
HNRNPA2B1 interacts with MIR206 (BioGRID) [PMID 28431233]; MIR20A (BioGRID) [PMID 28431233]; MIR20B (BioGRID) [PMID 28431233]; MIR21 (BioGRID) [PMID 28431233]; MIR214 (BioGRID) [PMID 28431233]; MIR221 (BioGRID) [PMID 28431233]; MIR222 (BioGRID) [PMID 28431233]; MIR25 (BioGRID) [PMID 28431233]; MIR29A (BioGRID) [PMID 28431233]; MIR29B1 (BioGRID) [PMID 28431233]; MIR29B2 (BioGRID) [PMID 28431233]; MIR29C (BioGRID) [PMID 28431233]; MIR31 (BioGRID) [PMID 28431233]; MIR34A (BioGRID) [PMID 28431233]; MIR34B (BioGRID) [PMID 28431233]; MIR34C (BioGRID) [PMID 28431233]; MIR363 (BioGRID) [PMID 28431233]; MIR429 (BioGRID) [PMID 28431233]; MIR451A (BioGRID) [PMID 28431233]; MIR7-2 (BioGRID) [PMID 28431233]; MIR7-3 (BioGRID) [PMID 28431233]; MIR9-1 (BioGRID) [PMID 28431233]; MIR9-2 (BioGRID) [PMID 28431233]; MIR9-3 (BioGRID) [PMID 28431233]; MIR92A1 (BioGRID) [PMID 28431233].
HNRNPA2B1 interacts with MIR92A2 (BioGRID) [PMID 28431233]; MIR93 (BioGRID) [PMID 28431233]; MIR98 (BioGRID) [PMID 28431233]; MIRLET7A1 (BioGRID) [PMID 28431233]; MIRLET7A2 (BioGRID) [PMID 28431233]; MIRLET7A3 (BioGRID) [PMID 28431233]; MIRLET7B (BioGRID) [PMID 28431233]; MIRLET7C (BioGRID) [PMID 28431233]; MIRLET7D (BioGRID) [PMID 28431233]; MIRLET7E (BioGRID) [PMID 28431233]; MIRLET7F1 (BioGRID) [PMID 28431233]; MIRLET7F2 (BioGRID) [PMID 28431233]; MIRLET7G (BioGRID) [PMID 28431233]; MIRLET7I (BioGRID) [PMID 28431233]; MKI67 (HPRD) [PMID 15848144]; MME (IntAct) [PMID 15047060]; MMGT1 (IntAct/BioGRID) [PMID 26496610]; MRE11 (BioGRID) [PMID 22863883]; MRPS26 (BioGRID) [PMID 32877691]; MRPS7 (BioGRID) [PMID 35271311]; MRRF (BioGRID) [PMID 32877691]; MSN (BioGRID) [PMID 35831314]; MTA3 (BioGRID) [PMID 22863883]; MTCH2 (BioGRID) [PMID 27684187]; MTDH (BioGRID) [PMID 22199357].
HNRNPA2B1 interacts with MTERF3 (BioGRID) [PMID 32877691]; MTF1 (BioGRID) [PMID 28416769]; MTHFD1 (BioGRID) [PMID 35831314]; MYC (BIND/BioGRID) [PMID 12808131, 29467282, 35013218, 36424410]; MYCBP2 (BioGRID) [PMID 35271311]; MYCN (BioGRID) [PMID 35013218]; MYL12A (IntAct) [PMID 15047060]; MYL6 (IntAct) [PMID 15047060]; NAPA (IntAct) [PMID 28877994]; NAPG (IntAct) [PMID 28877994]; NCBP1 (IntAct/BioGRID) [PMID 32960270, 35831314]; NCBP3 (IntAct) [PMID 32960270]; NCL (IntAct/BioGRID/HPRD) [PMID 15047060, 15848144, 35831314]; NDN (IntAct/BioGRID) [PMID 32529326]; NDUFAF8 (BioGRID) [PMID 28162770]; NEDD1 (BioGRID) [PMID 23443559]; NEDD4 (IntAct/BioGRID) [PMID 24981860]; NEDD8 (IntAct/BioGRID) [PMID 21145461]; NEIL3 (BioGRID) [PMID 35031058]; NEK2 (BioGRID) [PMID 29863498]; NEK4 (IntAct/BioGRID) [PMID 25798074]; NFKB1 (IntAct) [PMID 25609649]; NFX1 (BioGRID) [PMID 17267499]; NLRP7 (BioGRID) [PMID 33838681]; NME1 (BioGRID) [PMID 35831314].
HNRNPA2B1 interacts with NMRAL1 (BioGRID) [PMID 31796584]; NOLC1 (HPRD) [PMID 15848144]; NONO (HPRD) [PMID 15848144]; NOP2 (HPRD) [PMID 15848144]; NPM1 (IntAct/BioGRID/HPRD) [PMID 15047060, 15848144, 25349213, 35831314]; NR2C2 (BioGRID) [PMID 30463901]; NR4A1 (IntAct/BioGRID) [PMID 21900206]; NR5A1 (IntAct) [PMID 24635384]; NSRP1 (BioGRID) [PMID 35831314]; NTRK1 (BioGRID) [PMID 25921289]; NUDCD2 (BioGRID) [PMID 32665550]; NUPR1 (BioGRID) [PMID 32780723]; NXF1 (BioGRID) [PMID 22658674, 29395067]; OBSL1 (BioGRID) [PMID 24711643]; OGT (BioGRID) [PMID 32994395]; ONECUT1 (BIND) [PMID 14988562]; PA2G4 (BioGRID) [PMID 19037095]; PABPC1 (BioGRID) [PMID 29395067, 35831314]; PABPC4 (BioGRID) [PMID 35831314]; PABPN1 (BioGRID) [PMID 35831314]; PAFAH1B2 (BioGRID) [PMID 22863883]; PAK4 (IntAct) [PMID 29100370]; PAN2 (BioGRID) [PMID 23398456]; PAPSS2 (BioGRID) [PMID 22863883, 35831314]; PARP1 (HPRD) [PMID 15848144].
HNRNPA2B1 interacts with PARVB (IntAct/BioGRID) [PMID 30021884]; PATL1 (BioGRID) [PMID 35271311]; PCBP1 (BioGRID) [PMID 27684187]; PCDH7 (BioGRID) [PMID 36762613]; PDE4A (IntAct/BioGRID) [PMID 30021884]; PDIA3 (BioGRID) [PMID 35831314]; PER2 (BioGRID) [PMID 35122331]; PGK1 (BioGRID) [PMID 26344197]; PHB1 (IntAct/BioGRID) [PMID 15047060, 27025967]; PHF20 (IntAct/BioGRID) [PMID 30021884]; PHF6 (BioGRID) [PMID 22720776]; PHGDH (IntAct) [PMID 28877994]; PIAS1 (HPRD) [PMID 15848144]; PICALM (BioGRID) [PMID 35271311]; PIH1D1 (BioGRID) [PMID 28515276]; PIK3C2A (BioGRID) [PMID 35271311]; PINK1 (BioGRID) [PMID 31300519]; PKM (BioGRID) [PMID 35831314]; PLEKHA4 (BioGRID) [PMID 31091453]; PLEKHA7 (IntAct) [PMID 28877994]; PLOD1 (BioGRID) [PMID 35831314]; PNO1 (IntAct/BioGRID) [PMID 30021884]; PPA2 (BioGRID) [PMID 35831314]; PPIA (BioGRID) [PMID 25678563]; PPIE (BioGRID) [PMID 27684187].
HNRNPA2B1 interacts with PPIP5K2 (IntAct/BioGRID) [PMID 30021884]; PPP1CB (IntAct/BioGRID) [PMID 26496610]; PPP1CC (IntAct/BioGRID) [PMID 26496610]; PPP1R15A (IntAct) [PMID 29109149]; PPP2R2B (IntAct) [PMID 19156129]; PPP2R5C (IntAct/BioGRID) [PMID 30021884]; PPT1 (BioGRID) [PMID 26217791]; PRC1 (BioGRID) [PMID 31586073]; PRKAB2 (IntAct) [PMID 24625528]; PRKD1 (IntAct/BioGRID) [PMID 31980649]; PRKD2 (BioGRID) [PMID 30652415]; PRKDC (HPRD) [PMID 15848144]; PRKN (IntAct/BioGRID) [PMID 24244333, 25959826, 32929329, 35256949]; PRMT1 (BioGRID) [PMID 34728620]; PRNP (IntAct/BioGRID) [PMID 29791485]; PRPF8 (BioGRID/HPRD) [PMID 15848144, 28515276]; PSMA3 (BioGRID) [PMID 22079093, 30009671]; PSMA4 (BioGRID) [PMID 22863883]; PSMA5 (BioGRID) [PMID 22863883]; PSMA6 (BioGRID) [PMID 22863883]; PSMB1 (BioGRID) [PMID 22863883]; PSMB4 (BioGRID) [PMID 22863883]; PSMD13 (BioGRID) [PMID 22863883]; PSPC1 (BioGRID) [PMID 35271311]; PTBP1 (BioGRID) [PMID 22863883, 22939629].
HNRNPA2B1 interacts with PTGES3 (BioGRID) [PMID 14675759]; PTMA (BioGRID) [PMID 24981860, 30719818]; PYGB (BioGRID) [PMID 35831314]; QARS1 (BioGRID) [PMID 22863883]; RACK1 (IntAct) [PMID 15047060]; RAD51 (BioGRID) [PMID 22863883]; RAF1 (BioGRID) [PMID 36244648]; RAN (IntAct/BioGRID) [PMID 15047060, 35831314]; RANBP9 (BioGRID) [PMID 34383978]; RARA (BioGRID) [PMID 25349213, 35831314]; RB1CC1 (IntAct) [PMID 20562859]; RBM14 (BioGRID) [PMID 35271311]; RBM3 (BIND/IntAct) [PMID 15518812]; RBM39 (BioGRID) [PMID 28302793, 35271311]; RBM42 (BioGRID) [PMID 35271311]; RBM45 (IntAct/BioGRID) [PMID 26979993]; RBM8A (BioGRID) [PMID 35271311]; RBMX (BioGRID) [PMID 35271311]; RBX1 (BioGRID) [PMID 30349055]; RC3H1 (BioGRID) [PMID 26170170, 30209976]; RC3H2 (BioGRID) [PMID 30209976]; RDX (BioGRID) [PMID 35831314]; RECQL4 (BioGRID) [PMID 29229926]; RHOBTB1 (BioGRID) [PMID 31871319]; RIN3 (IntAct/BioGRID) [PMID 32552912].
HNRNPA2B1 interacts with RIOK1 (BioGRID) [PMID 21081503]; RN7SK (BioGRID) [PMID 17611602]; RNF113A (BioGRID) [PMID 35819319]; RNF123 (BioGRID) [PMID 29676528]; RNF31 (BioGRID) [PMID 27545878]; RNF4 (BioGRID) [PMID 29180619, 32521226]; RNF43 (BioGRID) [PMID 34702444]; RO60 (BioGRID) [PMID 35831314]; RPA1 (BioGRID) [PMID 24332808]; RPA2 (BioGRID) [PMID 24332808]; RPA3 (BioGRID) [PMID 24332808]; RPL11 (IntAct) [PMID 15047060]; RPL12 (IntAct) [PMID 26184334]; RPL18 (IntAct) [PMID 15047060]; RPL22 (IntAct) [PMID 15047060, 26184334]; RPL27A (BioGRID) [PMID 22863883]; RPL29 (IntAct) [PMID 26184334]; RPL36 (BioGRID) [PMID 24981860]; RPL39 (BioGRID) [PMID 22863883]; RPL7 (IntAct) [PMID 15047060]; RPL7A (IntAct) [PMID 15047060]; RPLP0 (IntAct/BioGRID) [PMID 15047060, 35831314]; RPLP1 (IntAct) [PMID 15047060]; RPN1 (IntAct) [PMID 28877994]; RPRD1B (IntAct) [PMID 28877994].
HNRNPA2B1 interacts with RPS10 (IntAct) [PMID 15047060]; RPS12 (IntAct) [PMID 15047060]; RPS13 (IntAct) [PMID 15047060, 26184334]; RPS18 (IntAct) [PMID 15047060, 26184334]; RPS19 (IntAct/BioGRID) [PMID 15047060, 22939629]; RPS24 (IntAct) [PMID 15047060]; RPS27A (BioGRID) [PMID 22939629]; RPS28 (BioGRID) [PMID 22863883]; RPS3 (IntAct/BioGRID) [PMID 26184334, 35831314]; RPS3A (IntAct/BioGRID) [PMID 15047060, 35831314]; RPS4X (IntAct) [PMID 15047060, 26184334]; RPS6KA3 (IntAct/BioGRID) [PMID 31980649]; RPS6KB2 (BioGRID) [PMID 25324306]; RPS7 (IntAct/BioGRID) [PMID 15047060, 22939629]; RPS8 (IntAct) [PMID 15047060, 26184334]; RPS9 (IntAct) [PMID 15047060]; RPSA (IntAct) [PMID 15047060, 28877994]; RRBP1 (IntAct/BioGRID) [PMID 28877994, 35831314]; RSPRY1 (IntAct) [PMID 28877994]; S100A16 (BioGRID) [PMID 22939629]; SAFB (IntAct) [PMID 28877994]; SBDS (BioGRID) [PMID 35271311]; SDC4 (IntAct) [PMID 28877994]; SEC13 (IntAct/BioGRID) [PMID 28877994, 35271311]; SEC16A (BioGRID) [PMID 35271311].
HNRNPA2B1 interacts with SEC23A (IntAct) [PMID 28877994]; SEC23B (IntAct) [PMID 28877994]; SEC24C (IntAct) [PMID 28877994]; SEH1L (IntAct) [PMID 28877994]; SEMA7A (IntAct) [PMID 28877994]; SEPHS1 (IntAct) [PMID 28877994]; SEPTIN2 (IntAct) [PMID 28877994]; SEPTIN7 (IntAct) [PMID 28877994]; SERPINH1 (IntAct/BioGRID) [PMID 26344197, 28877994]; SET (IntAct) [PMID 28877994]; SETD1A (IntAct) [PMID 28877994]; SF1 (IntAct/BioGRID) [PMID 28877994, 35831314]; SF3A1 (BioGRID) [PMID 35831314]; SF3A2 (IntAct/BioGRID) [PMID 17332742, 35831314]; SF3A3 (BioGRID) [PMID 35831314]; SF3B1 (HPRD) [PMID 15848144]; SF3B2 (BioGRID) [PMID 35831314]; SF3B3 (HPRD) [PMID 15848144]; SF3B4 (BioGRID) [PMID 35831314]; SFPQ (IntAct/BioGRID/HPRD) [PMID 15848144, 26344197, 28877994]; SGF29 (IntAct) [PMID 28877994]; SGTA (IntAct) [PMID 28877994]; SH3GL1 (IntAct) [PMID 28877994]; SH3KBP1 (IntAct) [PMID 28877994]; SHC1 (IntAct/BioGRID) [PMID 24189400].
HNRNPA2B1 interacts with SHKBP1 (IntAct) [PMID 28877994]; SIPA1L3 (IntAct) [PMID 28877994]; SLBP (IntAct) [PMID 28877994]; SLFN11 (BioGRID) [PMID 33536335]; SLIRP (BioGRID) [PMID 22939629]; SLU7 (BioGRID) [PMID 35831314]; SMARCA4 (IntAct/BioGRID) [PMID 30021884]; SMC1A (IntAct/BioGRID) [PMID 30021884]; SMN1 (IntAct/BioGRID) [PMID 19928837, 28877994]; SMN2 (IntAct/BioGRID) [PMID 19928837, 28877994]; SMTN (IntAct) [PMID 28877994]; SMURF1 (BioGRID) [PMID 23184937]; SNAI1 (BioGRID) [PMID 29331416]; SNCA (BioGRID) [PMID 36634849]; SNRNP200 (BioGRID/HPRD) [PMID 15848144, 35831314]; SNRNP40 (BioGRID) [PMID 37689310]; SNRNP70 (IntAct/BioGRID/HPRD) [PMID 1833625, 28877994, 29802200, 35831314]; SNRPA (BioGRID) [PMID 35271311, 35831314]; SNRPA1 (BioGRID/HPRD) [PMID 15848144, 35831314]; SNRPB (BioGRID) [PMID 35271311]; SNRPB2 (BioGRID) [PMID 22863883, 35831314]; SNRPC (BioGRID) [PMID 35271311]; SNRPD1 (BioGRID) [PMID 22939629]; SNW1 (IntAct/BioGRID) [PMID 20467437, 28877994, 35831314]; SNX9 (IntAct) [PMID 28877994].
HNRNPA2B1 interacts with SORBS1 (IntAct) [PMID 28877994]; SORBS2 (IntAct) [PMID 28877994]; SOX2 (BioGRID) [PMID 21280222]; SPHK1 (IntAct) [PMID 25216046]; SPINT1 (IntAct) [PMID 28877994]; SPRTN (BioGRID) [PMID 33567341]; SPTA1 (BioGRID) [PMID 16889989]; SPTAN1 (IntAct) [PMID 28877994]; SPTBN1 (IntAct) [PMID 28877994]; SQSTM1 (IntAct/BioGRID) [PMID 22939629, 28877994]; SRA1 (BioGRID) [PMID 35831314]; SRC (IntAct) [PMID 28877994]; SREK1 (BioGRID/HPRD) [PMID 14559993]; SRRM2 (IntAct/BioGRID) [PMID 16159877, 28877994]; SRRT (IntAct) [PMID 28877994]; SRSF1 (IntAct/HPRD) [PMID 15848144, 26184334]; SRSF10 (BioGRID) [PMID 34316707]; SRSF2 (BioGRID) [PMID 22939629]; SRSF3 (BioGRID) [PMID 22939629]; SRSF5 (BioGRID) [PMID 22939629]; SRSF9 (BioGRID) [PMID 22939629]; SSBP1 (BioGRID) [PMID 32877691]; SSR1 (IntAct) [PMID 28877994]; SSRP1 (IntAct/BioGRID) [PMID 15047060, 35271311]; ST6GALNAC6 (BioGRID) [PMID 36171622].
HNRNPA2B1 interacts with STARD9 (IntAct/BioGRID) [PMID 30021884]; STAT5B (BioGRID) [PMID 32296183]; STAU1 (BioGRID) [PMID 23125841, 30948266]; STOML2 (IntAct) [PMID 28877994]; STON2 (IntAct) [PMID 28877994]; STXBP2 (BioGRID) [PMID 35831314]; SUMO2 (BioGRID) [PMID 32786267]; SYNCRIP (BioGRID) [PMID 35271311, 35831314]; TAF1 (BIND) [PMID 12808131]; TAF15 (BioGRID) [PMID 29884807]; TARDBP (IntAct/DIP/BioGRID) [PMID 19383787, 20020773, 25678563]; TCOF1 (HPRD) [PMID 15848144]; TENT5C (BioGRID) [PMID 32963011]; TFIP11 (BioGRID) [PMID 35831314]; TIMM13 (BioGRID) [PMID 22939629]; TIPARP (BioGRID) [PMID 35439318]; TNF (BioGRID) [PMID 27545878]; TNIP2 (BioGRID) [PMID 27609421]; TNPO1 (IntAct/BioGRID) [PMID 15047060, 35271311]; TOB1 (IntAct) [PMID 18377426]; TOP1 (IntAct/BioGRID/HPRD) [PMID 15848144, 35271311]; TOP2A (HPRD) [PMID 15848144]; TP53 (DIP/BioGRID) [PMID 23443559, 24667498, 32807901]; TP53BP1 (IntAct/BioGRID) [PMID 29656893]; TPR (BioGRID) [PMID 22939629].
HNRNPA2B1 interacts with TRA2B (BioGRID) [PMID 35831314]; TRAPPC12 (BioGRID) [PMID 32296183]; TRIM25 (IntAct/BioGRID) [PMID 22810585, 29117863]; TRIM31 (BioGRID) [PMID 34650049]; TRIM35 (BioGRID) [PMID 32296183]; TRIM37 (BioGRID) [PMID 33194618]; TRIM50 (BioGRID) [PMID 28431233]; TRIM67 (BioGRID) [PMID 36215168]; TRUB2 (BioGRID) [PMID 32877691]; TTF2 (IntAct/HPRD) [PMID 12927788]; TTN (IntAct/BioGRID) [PMID 30021884]; TUBA1A (IntAct) [PMID 15047060, 27291054]; TUBB (IntAct) [PMID 15047060]; TUBB3 (IntAct) [PMID 27291054]; TXNDC16 (IntAct/BioGRID) [PMID 22119785]; U2AF2 (BioGRID) [PMID 26641092, 35831314]; UBA1 (BioGRID) [PMID 35831314]; UBA52 (BioGRID) [PMID 22939629]; UBASH3B (IntAct/BioGRID) [PMID 24189400]; UBB (IntAct/BioGRID) [PMID 15047060, 22939629]; UBC (BioGRID) [PMID 16196087, 22939629]; UBE2A (BioGRID) [PMID 28031328]; UBE2M (BioGRID) [PMID 28581483]; UBE2O (BioGRID) [PMID 36273042]; UBL4A (BioGRID) [PMID 23246001].
HNRNPA2B1 interacts with UBQLN2 (BioGRID) [PMID 30442662]; UFL1 (BioGRID) [PMID 32807901]; ULK2 (IntAct) [PMID 20562859]; UNC45A (IntAct/BioGRID) [PMID 30021884]; UPF1 (BioGRID) [PMID 35271311]; USE1 (IntAct) [PMID 19369418]; VCAM1 (IntAct/BioGRID) [PMID 19738201, 22623428]; VCP (BioGRID) [PMID 35562734, 36300783]; VDAC1 (IntAct) [PMID 15047060]; VDAC2 (IntAct) [PMID 15047060]; VDAC3 (IntAct) [PMID 15047060]; VHL (BioGRID/HPRD) [PMID 11517223, 21942715, 23976881, 27473082, 32826868]; VIM (IntAct) [PMID 15047060]; VIRMA (BioGRID) [PMID 29507755]; VPS13C (IntAct/BioGRID) [PMID 30021884]; VRK1 (BioGRID) [PMID 28927264]; VRK3 (BioGRID) [PMID 28927264]; WDR5 (BioGRID) [PMID 33022573]; WDR76 (BioGRID) [PMID 27248496]; WEE2-AS1 (BioGRID) [PMID 36123327]; WWP2 (BioGRID) [PMID 31048545]; XPNPEP3 (IntAct/BioGRID) [PMID 30021884]; XRCC3 (IntAct/BioGRID) [PMID 26496610]; XRN1 (BioGRID) [PMID 35271311]; XRN2 (BioGRID) [PMID 29395067].
HNRNPA2B1 interacts with YAE1 (IntAct/BioGRID) [PMID 21900206]; YAP1 (BioGRID) [PMID 25796446]; YBX1 (IntAct/BioGRID) [PMID 15047060, 22118625, 22863883, 22939629, 25497084, 35831314]; YWHAE (IntAct/BioGRID) [PMID 20462248, 26184334]; YWHAG (IntAct) [PMID 26184334]; YWHAQ (BioGRID) [PMID 20618440]; YWHAZ (IntAct) [PMID 20618440]; ZBTB18 (IntAct) [PMID 35800763]; ZBTB7A (BioGRID) [PMID 26446488]; ZC3H18 (IntAct/BioGRID) [PMID 29298432]; ZFP36 (BioGRID) [PMID 21784977]; ZFP36L2 (BioGRID) [PMID 29449217]; ZFP69B (IntAct/BioGRID) [PMID 30021884]; ZFR (BioGRID) [PMID 35271311]; ZMAT3 (IntAct/BioGRID) [PMID 18519039]; ZMYM2 (IntAct/BioGRID/HPRD) [PMID 15975576]; ZNF326 (BioGRID) [PMID 35271311]; ZRANB1 (BioGRID) [PMID 35944360].
HNRNPA2B1 is in a complex with ALYREF (CORUM) [PMID 11991638]; AQR (CORUM) [PMID 11991638]; CACTIN (CORUM) [PMID 11991638]; CDC40 (CORUM) [PMID 11991638]; CDC5L (CORUM) [PMID 11991638]; CRNKL1 (CORUM) [PMID 11991638]; CWC15 (CORUM) [PMID 11991638]; CWC22 (CORUM) [PMID 11991638]; CWC27 (CORUM) [PMID 11991638]; DDX23 (CORUM) [PMID 11991638]; DDX41 (CORUM) [PMID 11991638]; DDX5 (CORUM) [PMID 11991638]; DHX35 (CORUM) [PMID 11991638]; DHX38 (CORUM) [PMID 11991638]; DHX8 (CORUM) [PMID 11991638]; EFTUD2 (CORUM) [PMID 11991638]; EIF4A3 (CORUM) [PMID 11991638]; ESS2 (CORUM) [PMID 11991638]; FRG1 (CORUM) [PMID 11991638]; GPATCH1 (CORUM) [PMID 11991638]; HNRNPA1 (CORUM) [PMID 11991638]; HNRNPA3 (CORUM) [PMID 11991638]; HNRNPC (CORUM) [PMID 11991638]; HNRNPF (CORUM) [PMID 11991638]; HNRNPH1 (CORUM) [PMID 11991638].
HNRNPA2B1 is in a complex with HNRNPK (CORUM) [PMID 11991638]; HNRNPM (CORUM) [PMID 11991638]; HNRNPR (CORUM) [PMID 11991638]; HNRNPU (CORUM) [PMID 11991638]; ISY1 (CORUM) [PMID 11991638]; LSM2 (CORUM) [PMID 11991638]; LSM3 (CORUM) [PMID 11991638]; MAGOH (CORUM) [PMID 11991638]; MTREX (CORUM) [PMID 11991638]; PABPC1 (CORUM) [PMID 11991638]; PLRG1 (CORUM) [PMID 11991638]; PNN (CORUM) [PMID 11991638]; PPIE (CORUM) [PMID 11991638]; PPIL1 (CORUM) [PMID 11991638]; PPIL3 (CORUM) [PMID 11991638]; PPWD1 (CORUM) [PMID 11991638]; PRP4K (CORUM) [PMID 11991638]; PRPF19 (CORUM) [PMID 11991638]; PRPF6 (CORUM) [PMID 11991638]; PRPF8 (CORUM) [PMID 11991638]; PTGES3 (CORUM) [PMID 14675759]; RALY (CORUM) [PMID 11991638]; RBM22 (CORUM) [PMID 11991638]; RBM8A (CORUM) [PMID 11991638]; RBMX (CORUM) [PMID 11991638].
HNRNPA2B1 is in a complex with SART1 (CORUM) [PMID 11991638]; SF3A1 (CORUM) [PMID 11991638]; SF3A2 (CORUM) [PMID 11991638]; SF3A3 (CORUM) [PMID 11991638]; SF3B1 (CORUM) [PMID 11991638]; SF3B2 (CORUM) [PMID 11991638]; SF3B3 (CORUM) [PMID 11991638]; SLU7 (CORUM) [PMID 11991638]; SNRNP200 (CORUM) [PMID 11991638]; SNRNP40 (CORUM) [PMID 11991638]; SNRPA1 (CORUM) [PMID 11991638]; SNRPB (CORUM) [PMID 11991638]; SNRPB2 (CORUM) [PMID 11991638]; SNRPD1 (CORUM) [PMID 11991638]; SNRPD2 (CORUM) [PMID 11991638]; SNRPD3 (CORUM) [PMID 11991638]; SNRPE (CORUM) [PMID 11991638]; SNRPF (CORUM) [PMID 11991638]; SNRPG (CORUM) [PMID 11991638]; SNW1 (CORUM) [PMID 11991638]; SRRM1 (CORUM) [PMID 11991638]; SRRM2 (CORUM) [PMID 11991638]; SRSF1 (CORUM) [PMID 11991638]; SYF2 (CORUM) [PMID 11991638]; SYNCRIP (CORUM) [PMID 11991638].
HNRNPA2B1 is in a complex with TFIP11 (CORUM) [PMID 11991638]; U2AF1 (CORUM) [PMID 11991638]; WDR83 (CORUM) [PMID 11991638]; XAB2 (CORUM) [PMID 11991638]; ZCCHC8 (CORUM) [PMID 11991638].